GO term: negative regulation of meiotic spindle elongation
Species: Caenorhabditis elegans
Database: Gene Ontology annotations
Description: Any process that stops, prevents or reduces the frequency, rate or extent of meiotic spindle elongation.
Identifier: GO:1902120
Synonyms: down regulation of meiotic spindle elongation; down regulation of spindle elongation during meiosis; down-regulation of meiotic spindle elongation; down-regulation of spindle elongation during meiosis; downregulation of meiotic spindle elongation; downregulation of spindle elongation during meiosis
Parent terms: is a negative regulation of meiotic nuclear division; is a regulation of meiotic spindle elongation
Regulates: negatively regulates meiotic spindle elongation
Aspect: biological process
Evidence codes: IMP mutant phenotype

Genes annotated directly (2):
- mei-1 (Meiotic spindle formation protein mei-1): involved in, IMP (happens during meiotic metaphase II; happens during meiotic anaphase II) PMID:23918937
- ppfr-1 (Serine/threonine-protein phosphatase 4 regulatory subunit 1): involved in, IMP (happens during meiotic metaphase II; happens during meiotic anaphase II) PMID:23918937
